Structure: adult antennal lobe projection neuron DL3 lPN
Species: Drosophila melanogaster
Database: Alliance of Genome Resources curated wild-type expression
Description: Adult uniglomerular antennal lobe projection neuron from the lateral neuroblast (ALl1) dorsal hemilineage with dendrites that mainly innervate antennal lobe glomerulus DL3 (Bates et al., 2020). The axons of these neurons innervate the lateral horn. There are around five of these per hemisphere, they fasciculate with the medial antennal lobe tract and they are cholinergic (Bates et al., 2020).
Identifier: FBbt:00067364
Synonyms: DL3 lPN; DL3_lPN
Parent terms: is a adult uniglomerular antennal lobe projection neuron lPN; is a Notch OFF hemilineage secondary neuron; is a adult olfactory projection neuron; is a antennal lobe projection neuron to mushroom body; is a adult antennal lobe projection neuron to lateral horn; is a adult cholinergic neuron; is a medial antennal lobe tract projection neuron

Genes expressed here (3):
- Chi (Chip): (adult stage, immunohistochemistry) PMID:17276922
- tup (tailup): (adult stage, immunohistochemistry) PMID:17276922
- vvl (ventral veins lacking): (adult stage, immunohistochemistry) PMID:17276922
